GO term: dipeptide import across plasma membrane
Species: Caenorhabditis elegans
Database: Gene Ontology annotations
Description: The directed movement of a dipeptide from outside of a cell, across the plasma membrane and into the cytosol.
Identifier: GO:0140206
Parent terms: is a dipeptide transmembrane transport; is a oligopeptide import across plasma membrane
Aspect: biological process
Evidence codes: IBA biological aspect of ancestor

Genes annotated directly (3):
- pept-1 (Peptide transporter family 1): involved in, IBA
- pept-3 (Peptide transporter 3): involved in, IBA
- pept-2 (Peptide transporter family 2): involved in, IBA
